Organism: Bos taurus
Source: Gene Ontology annotations
Aspect: biological process
Evidence codes: IBA biological aspect of ancestor; IEA electronic annotation; ISS sequence or structural similarity

Genes annotated directly (2):
- SMPD1: involved in, IEA; ISS; IBA
- SMPD4: involved in, IBA

Genes annotated directly: involved in, IEA (5):
SMPD2, SMPD3, SMPD5, SMPDL3A, SMPDL3B

Shown not to apply (1):
- SMPDL3A : involved in, ISS

GO term: sphingomyelin catabolic process
The chemical reactions and pathways resulting in the breakdown of sphingomyelin, N-acyl-4-sphingenyl-1-O-phosphorylcholine.
Identifier: GO:0006685
Synonyms: sphingomyelin breakdown; sphingomyelin catabolism; sphingomyelin degradation
Parent terms: is a sphingomyelin metabolic process; is a phospholipid catabolic process; is a sphingolipid catabolic process
